# COV362

Organism: Homo sapiens
Source: Harmonizome dataset Klijn et al., Nat. Biotechnol., 2015 Cell Line Gene Expression Profiles
Set type: cell line
Association: gene-cell line associations by differential expression of gene across cell lines
Measurement: gene expression by RNA-seq

cell line derived from ovary (Cancer Cell Line Encyclopedia)

High expression (663):
EHD4, RWDD2B, USP16, ZNRD2, LTN1, MAML1, TOE1, NAF1, HEMK2, MARCHF1, ZNF777, QSOX1, ZNF282, CCDC85C, CGNL1, YIF1A, TIGD5, CCDC183-AS1, ZFPL1, TMEM192, SH3RF1, ZC3HAV1, FGF18, RNASEH1, RMDN3,
TRIM41, EEF1D, DDIAS, EIF1AD, ZNHIT2, PLEKHA3, FAM86C1P, TLE1, LRRFIP2, RNF25, ABTB2, SCYL1, PLCE1, FIBP, IFIT2, SH2D5, SAC3D1, FABP3, SRM, TIAM2, HSF1, PPRC1, STOML1, U2AF2, RPP14,
PPP1R14B, COA4, ABCF2, IFRD2, EXOSC4, TANC1, PIP5K1A, ZC3H3, SLIT2, HDAC7, HERC5, GPR39, CCDC183, FAM86EP, CCDC6, PML, PYCR3, PRKAG2, SVIL, DUSP7, TBC1D10B, NDUFC2-KCTD14, LYPD1, DPYSL3, NOC3L,
CCT8, NOS1AP, DUSP12, CLCF1, ZNF462, BOP1, KCTD1, SMG5, PRR5L, PEF1, EFHD2, FPGS, TRIM44, TBL3, SF3B4, RELT, CLGN, GSDMD, KLHL26, ATAD3B, INTS4, NDUFS8, DCTD, MUS81, PEA15,
NDUFC2, ATAD3A, NAT10, BACH1, UBE2E3, PMVK, POLA2, PWWP2A, RELA, RPP30, RPUSD1, SMPD4, SPON1, PAX8, USE1, SMAD6, SPTBN5, IFIT3, S100A16, CDKN2AIP, PUF60, PRPF3, ABL1, ZNF367, MEIS1,
TRMT1, ADI1, NGEF, LCMT2, C8orf33, AVEN, OAZ3, CMTM7, WAPL, TRIM8, BORCS8, C1orf226, LSMEM2, PNO1, TEDC1, HHEX, RACK1, TMOD1, NPR1, PRKRA, HEXIM2, SART1, ARMC6, INO80B, NOP2,
KCTD14, NEMP2, PRDX5, RAPGEF3, RFK, GPAA1, ZNF408, TRMT112, ADCK5, MEST, POLD3, GEMIN2P2, ZNF503, INPP5A, ZMYND19, ZNF787, GAB2, PARD3, FJX1, SNORD75, TMA16, RNASEH2C, ASB6, RAB11FIP2, INPPL1,
NFKBIL1, SPDL1, IFI27, CCDC85B, APEX2, DDX60, ZNF707, CRIP1, GPATCH4, ITPR3, CREBZF, KAT5, VPS9D1-AS1, WWC2, SNX9, TTLL11, GORASP2, FAM20A, ZNF142, EPHA2, EMSY, SLC52A2, CRIP2, MTX1, RAD54L,
ZNF768, NME6, LOC100287837, TBC1D19, MON1A, MIR939, EMP1, CHPF2, GLUD1, RASSF8, TIGD6, MSLN, MRPL9, ZNF7, LTBR, RCE1, UCP2, MIR671, CD55, MEPCE, NRBP2, NPAS2, KNSTRN, MFGE8, IFIT1,
MSTO1, MIR23AHG, IGHMBP2, CHRAC1, AURKAIP1, S100A3, ATRIP, SURF2, ITFG2, SUSD5, PLEKHM2, NIBAN1, YOD1, ZFAT, BMPR1A, KCTD21-AS1, EIPR1, BANF1, DPF2, AGO2, CPSF1, NDUFAF3, SEC13, KTI12, PTPRJ,
ELOF1, PEX10, SLC2A6, NABP1, GLIS2, NSUN5, LOC648987, DDA1, ISG15, ZNF425, MAP4K4, GFUS, ZNF48, LMNA, MIR4691, KCTD21, SRGAP1, MRTO4, EPN1, METTL1, THG1L, KLF11, SNORD95, CFAP184, DRAP1,
HPF1, SCNM1, TRIM47, ZNF530, ANKRD50, KCTD6, WDR25, WDR24, CAPRIN1, SLC35A4, EDRF1, ARHGEF19, PQBP1, NELFE, ZBTB17, PDE6B, SRRM1, LAMA3, NPRL3, CUL1, BCS1L, ZNFX1, KHDC4, TUT1, ITGAV,
S100A4, FKBPL, S100A13, TNFAIP8L2-SCNM1, S100A6, ABCB8, OTUB1, ARHGEF17, TBC1D8, MYL5, GPR137, WHAMM, MGAT4B, ZNF354B, CDC20, DNLZ, CDC42EP2, PLEC, CD59, C19orf47, ZFP41, FUS, EFNB1, OSBPL10, SNORD15B,
EFEMP2, ZNF668, ZNF772, STING1, DTL, CLPB, EPS15L1, RCN1, ZNF16, IFIT5, SERPINE2, DVL1, TUBA4A, FBXW5, DCLRE1B, MXD4, POLE4, NEK1, SH3BP4, PAXX, ASL, BAIAP2, LRRC47, APLN, FOSL1,
COMMD5, CD2BP2, UHMK1, FTH1, TMEM234, TEAD4, MED26, PCNX3, OASL, LOC100268168, ITGA6, NCAPG2, VEGFB, GALE, ATG16L1, RAD23A, DDX39A, GTF3C4, NBPF14, SIPA1L3, QSER1, ZBTB9, DXO, TMEM201, CCT4,
SAR1A, FTSJ1, ASPSCR1, MSTO2P, CHST15, CCDC9B, AFG2A, RPL8, NUMA1, CYB5R2, ZNF581, TAF2, CDK2AP2, WIZ, FEZ2, DNAJC4, CFL1, PUSL1, SLC39A4, PLCD3, ECE1, FBXO27, NUAK1, AGO3, RPS26,
ZNF384, SNORD74, RNASEH1-DT, PARD3B, GPAT3, SERTAD2, XRCC3, AFAP1-AS1, PDLIM2, TRMT61A, BYSL, SLC26A2, CTSC, UVRAG, PPP1R11, PARP3, CDK11B, FKBP2, ERFE, TOM1L2, SCAMP3, NOM1, SQSTM1, E4F1, STIP1,
GTPBP3, RNF207, BAP1, WDR75, ATF6, NARS2, ZNF783, POLR3A, DNAAF8, RNF121, EMC4, CTTN, DNAJC11, ZNF274, PI4KB, MTBP, RAB30, RRP9, ZSCAN12, LAMTOR1, DPH2, RAI14, SF1, NID2, KAZN,
HERC6, EZH2, LOC145783, CHMP2A, CCT3, ZNF212, RIN1, MED8, SCN8A, RASA4B, PXDC1, PRPF4, LAMC2, NRCAM, CDCA5, TMEM65, LRP8, SF3B1, EHD1, MORN1, MAP3K7CL, ALDH1A3, TELO2, BEGAIN, CCND1,
SHARPIN, ZHX2, ZNF250, M1AP, LOC100506504, WDR76, RASA4, PTPN23, ANKS6, SP3, RNF40, SEMA3F, RGS20, ANKRD33B, TAF1A, ETAA1, FAM89B, TTC4, POLE3, DHX16, ARAP3, AFAP1L1, ATG2A, IDUA, ARHGAP29,
CLSPN, GRIK5, ELOA, TPM3, DDX23, DISP1, SUPT5H, ZNF746, NR2C2AP, FANCE, SNX32, RPP40, TSR3, NOL9, SORBS1, SGSH, PTP4A3, MIR4690, RPSAP9, CCDC51, SNORA64, RSF1, ZNF618, HIKESHI, CACUL1,
HRH1, ADGRG2, EXT1, UBAP2L, MROH7-TTC4, MTOR, PEAR1, CCS, ROR1, USP36, ARHGEF4, THBS3, RHEB, MAF1, PLAGL1, SNORD48, SOWAHC, ABLIM3, SASH1, LTO1, ATAD2, CELSR2, RPS7, SNRNP200, VPS9D1,
TTN-AS1, YY1, SH2B1, RHPN1, SLC2A8, S100A1, IGF2BP3, PDZD2, TRMT44, FADD, MIDEAS, SUGP1, PHF19, IRAK2, NOL7, PEAK1, SZRD1, PLPPR2, BOC, MRPL11, SWI5, SPTAN1, ITGB8, DHCR24, ZNF598,
UBE2M, ZYX, CC2D2A, TRIM26, PAAF1, PARP10, GMPPB, TMEM139, EEF2KMT, RBMS1, GNL2, SSC4D, SLC4A11, S100A5, LARP1, TSPAN12, THOC6, C19orf44, HPSE, GADD45A, S100A2, CGAS, MYO1B, SCRIB, BRPF1,
SERPINH1, UQCC4, PPP1R18, FAM168A, NDUFV1, TNPO2, PTPRB, SNORA31, WHR1, RRP12, SNORD52, TONSL, RFX5, ZNHIT6, PSMC4, ADPRS, SNORD44, NUDT6, CHST3, CCDC71, TMEM126A, ZFP36L1, FGF2, SNORD77, CDK20,
CTBP2, SIK2, ZNF732, C11orf24, EED, UTP23, ZNF747, MIR1229, SPIN1, WDR55, FBN1, EDF1, FRMD5, WDR77, SLC45A4, C1orf122, AQP1, FAM161B, UNG, SPSB1, YY2, CD109, KIF18B, FGFRL1, MRPL55,
MALSU1, SNORA50C, C2CD3, ZBTB47, VPS72, ZNF335, MRPL49, QTRT2, EIF2AK2, PLEKHG5, GON4L, HDLBP, MED29

Low expression (899):
CCDC175, E2F8, NRL, SREK1IP1, COX6C, UQCRB, CDS2, RNFT1, CRYZL1, SPTSSA, KCNAB1, ZNG1A, MIR4700, SUDS3, LARP7, CETN3, PROZ, ANKRA2, TBCA, ZBED5-AS1, HS1BP3, DMAC2L, NACA4P, RCAN3, COMMD6,
METTL4, AP3B1, CHMP1B, GP1BA, POPDC2, WBP4, NEMF, CHURC1, ZNF561-AS1, PIH1D2, KGD4, PGM5P2, PGGT1B, DYNC2LI1, NBR2, RHOT1, LOC100652768, SMIM26, LOC100507462, DNAJC3-DT, TMEM167A, LYPLAL1, VAPA, RTN4RL2, CCZ1,
DNAJC27, POLB, CEP120, NDUFS4, COX7C, SOCS7, RAB10, IFT88, SNX2, XRCC4, QTMAN, CKMT2-AS1, C14orf93, SNORD118, SMIM8, TMEM50B, EAPP, UBL5, VMO1, LMLN, POLR2K, LOC100507599, LIN7B, COQ3, NDRG3,
RSPH4A, SERPINE3, WDR41, PIGP, SNX6, RFXAP, MCCC1, NIPSNAP2, HADHB, NAE1, ORC4, FTO, COX7B, FKBP3, ACTR10, CDKL3, ZCCHC10, RAD17, KPTN, JPH4, UBXN2A, DNAJC28, RSRC1, HPX, GATC,
PTPRA, SCAMP1, LOC100506985, SIDT2, CYB5R4, PSMA3, DPY19L1P1, VPS33A, RETREG3, TMED2, ZNF286B, SOS2, ATP5PO, PUM2, NAIP, NAPG, RIDA, XTBD1, SERGEF, CCDC162P, KLHL28, DRAM2, COMMD10, LRRC37BP1, RTN4IP1,
RWDD2A, ZUP1, YPEL1, CCDC102B, PPM1A, TMEM232, PIGN, C17orf75, CCDC28A, C19orf25, JKAMP, MIR600, PTOV1-AS1, TSTD3P, NUBPL, ST13, DNAJB7, INTS8, PLGRKT, C18orf32, RPGRIP1, RPL36AL, BECN1, ZNF519, SMA4,
RAPGEFL1, FAM76A, YWHAEP1, EXOC5, GFM2, UQCR10, SLC67A1, PAXBP1-AS1, ANKRD12, GCH1, PDP2, FGF11, RPN2, ESAM, TMEM107, RALGAPA2, RNF141, TMEM50A, KIZ, NKAPD1, DORIP1, ATG10, HADHA, PSME3IP1, SLC25A18,
DLD, MED31, CHURC1-FNTB, GIN1, DUSP18, KIF3A, STX12, CGRRF1, CYP3A5, BRWD1, NDUFV2, SAMTOR, FIG4, ARLN, PAFAH2, SPA17, PIGS, SMAD5, PPP2R3C, LINC01588, DNAL4, PLPP6, TDRD3, CDNF, PSMG2,
CRBN, RAD54B, UFL1, MYO18A, SDCBP2-AS1, PDIK1L, CALM3, DCP2, CRNKL1, SEC24B-AS1, CBFB, SBNO1, CNTD1, ZNF138, CENPK, MUSTN1, SPATA9, TASP1, MTERF3, ITPKC, UNC119B, ARMC2, SPPL3, RRM2B, DCAF12,
KPNA5, CCDC34, NDUFB6, SCAMP1-AS1, MTRF1, RNF34, CEP76, NECTIN4, ZNHIT3, AMFR, VPS16, LOC100287015, MACO1, STAR, COPB1, TRMT10B, SNRPB2, RPS29, SLC2A4, STK35, SHLD1, ELMOD2, ZW10, TXNDC12, ZNF225,
FBXO15, PRR15L, HCLS1, TMEM161B, DEPDC1B, KCNRG, TMEM260, YTHDC2, RDH5, WNK4, PIGH, SKP1, CDCP2, RALGAPB, MTIF3, LRCH3, LRGUK, AP5M1, GMFB, CTR9, LOC100132352, RPGRIP1L, RPL35A, RPL23AP82, SUB1,
SRSF9, FYTTD1, ABHD13, GLOD4, ATG12, FAM78A, PAFAH1B2, ITGB7, TRIAP1, HACE1, MANBA, LYRM7, ATP6V1C1, SNX14, CSNK2A1, LOC100129550, RNF10, STAT5B, SEC23B, MTHFD1L, MCM3AP-AS1, DDX6, R3HDM4, DDHD2, NOMO3,
PACC1, C12orf76, UBE2R2, WDCP, LDHD, KCNAB3, LOC100288846, GPBP1, FBXO10, MIR4761, MIB1, HSD17B4, FYRD1, STX17-AS1, UBE2B, UNC119, SLA2, SDHD, MIPEP, GCSHP3, ZIC2, FOXO3B, PDE5A, VRK3, APTX,
MED25, PEX7, SUZ12, LMBR1L, TMEM41B, C16orf86, RDH11, MPHOSPH8, ARL8B, ACTR5, TRNAU1AP, LOC440028, FLVCR1-DT, ADORA2A-AS1, POLR3GL, RALGPS1, SH3BGR, KATNA1, METTL14, WWP2, TBC1D20, LOC642236, WDTC1, C6orf163, ERMP1,
MED18, RB1, SLC67A1-AS, DTNB, NDUFAF5, TMEM230, SLC7A7, MCM3AP, ARL15, NUP43, LOC100130705, PLA2G12A, CSNK1G3, ATP5F1EP2, MTFR2, ARID4A, NBR1, AK9, ZCRB1, SLC25A51, DPY19L4, ZBTB1, DHRS7, LINC00482, PIGV,
IFT20, RBBP9, MPLKIP, CCNB1IP1, LOC100289361, THOC1, POTEKP, MTMR3, LOC257396, PSMA1, MIR1178, XKR9, RAB2B, COQ5, ZNF706, MIR922, PRORP, CACNA1I, BAX, SFT2D3, ASAH1, TP53TG1, SDF2, GABARAPL2, NSA2,
DIABLO, HDHD2, SOD1, NUDT17, FNDC8, MTDH, ZBED4, AFG1L, ACTR6, YIPF1, ARHGEF7, DMXL1, GMEB1, CARS1, VMAC, CEP162, WBP11P1, CD79A, PCP2, CDC42SE2, DAD1, TMX1, TEKT4P2, TADA2A, YAE1,
PPIL2, NAT1, RNF38, GPCPD1, C5orf15, CHKB-DT, MTRES1, C14orf119, AMN1, DEDD2, MIR4639, FLOT2, DHX29, CD160, TCTN2, CFAP298, MOCS2, RNMT, GGNBP2, SNX31, LYRM2, GNG3, CARS2, ARG2, PAXBP1,
PEX3, PGAM2, ZNF230, BBC3, ARB2A, PIGF, PRKCD, PDE4C, NDUFAF6, RASD2, MUC6, ERCC8, TRAPPC13, RAPGEF6, SYCE1L, CAMLG, PLEKHA8, PJA2, NLRC3, MIS18A, POMP, SYF2, NDUFB5, LOC100506276, VTN,
HINT3, ZMYM5, ZNG1F, DENND4C, RPL30, RHCE, RBIS, PTRHD1, FASTKD5, INAFM1, PPM1N, CASP6, TRIM23, DGCR6, CNIH1, MLYCD, SNX4, CCNC, SLC35A1, C11orf71, L2HGDH, TAB1, PXMP2, UBAC2-AS1, PRKAB1,
H19, BRCC3, SRP54-AS1, AFG3L2, BAZ1A, TXNDC15, DCAF7, MEI1, NT5DC1, AKR7L, NUS1, NT5C3B, COMT, ICE2, EFCAB7, LOC100134368, METTL15, SLC9A5, BTBD8, PLPP1, LOC143666, RTRAF, SRP19, LOC100506472, CEP57L1,
ANKRD46, PAN3, PPP2CA, FABP6, USP14, STXBP5, MTERF2, TVP23B, CRLF3, ZBED5, CDK19, DHRS11, MYPOP, CCDC126, ACADS, PDCD10, TIMM8B, ITGAE, STX8, B3GNT4, SHISAL2B, DOP1A, PHAF1, URB1-DT, AGO4,
ZBTB25, DUS2, NDUFB3, SLX4IP, RNF214, DCPH1, EI24, HIGD1A, YWHAZ, TXNDC17, LLGL1, OSTC, ZNF821, RPS27L, CATSPER2P1, DLAT, MIR210HG, EYS, SPRING1, PSMC6, PPP5D1P, LRRC69, TSG101, STX18-AS1, MSL1,
CFAP410, DEPDC5, TEFM, MISO1, IST1, GTSE1-DT, MOB2, LOC100506499, MTREX, MIER3, AZIN1, SERPINF2, ECT2L, TNFRSF10C, PLD2, LRRC37A4P, PET117, ENTPD6, SLC35D4, SNRPD2, TBC1D22A, SLC9D1, ERV3-1, CAPS2, ZKSCAN3,
UQCR11, HYOU1, DCAF13, SNAP29, OTX1, TAOK1, FBXO33, FBXL17, CRYL1, NCOA1, ALG5, DEPDC4, SESN1, SRP54, TMEM60, ACLY, COQ8B, CRYBB2P1, CLN8, C4orf33, HINT1, ZNF680, C22orf39, SKOR1, GSK3A,
CDC40, C11orf58, DENR, HSDL1, VPS13B, KDM4B, LOC100507557, HSBP1, LHB, HADH, C5orf24, SMDT1, ATP6V0A1, GRHPR, ZNF513, KIF2A, UQCRQ, VDAC3, LOC100507520, CPT1C, ESF1, USP45, TSGA10, ZNF235, NDUFA6-DT,
KIF16B, WDR31, UQCRBP1, LRRC37B, IFNGR1, DNAJC8, GOT2, AP4S1, PITPNA-AS1, NDUFA1, USP28, KIF13B, ANKRD34A, BUD13, UBE2G1, PFKFB4, INKA2, REEP5, NAP1L4, MRPS31, ZSCAN2, MED9, STIM1, PCMTD1, LNX2,
OLMALINC, USP22, LAPTM5, SLC8A2, MAVS, GGT1, PEX11A, ZNF226, ZNF624, GPR146, LOC401320, DNAJC27-AS1, TMEM67, LOC100653061, TOLLIP-DT, NINJ1, BTBD9, GXYLT1, LMBRD1, SBF2, BCO2, VDAC1, AGGF1, SBF2-AS1, SEC62,
OAZ1, LINC00526, MIA-RAB4B, INTS6-AS1, SEC63, PCLAF, ATP5MG, TTC3, ZCCHC17, PABPC3, CNFN, ZNG1E, MEGF8, TMEM256, H2AZ1, LINC01530, TRIM13, MTMR7, PLEKHJ1, KRABD5, CCNH, ITGB3BP, RHBDL1, JPX, MBLAC2,
STK3, HPCA, SAT2, ZNF554, GFOD2, BCL6B, ALDOC, SYNRG, SLC41A3, NLRC4, AGER, PIK3C2B, EDEM1, ZNF432, AGAP2, RCBTB1, CRKL, PTPRCAP, CES2, MLEC, PEBP1, SPHAR, TMEM88, USP50, SAP30L,
AP1G1, ZMAT3, ISOC1, CEP192, COXFA4, RILPL2, RIOK2, NDC80, ARRDC3-AS1, SLC38A7, RAB4B, CD164, STX7, CKMT2, RNGTT, HMGN1, GDPD1, NODAL, MIEN1, TMEM218, PKD1L3, HVCN1, PCMT1, ALG6, UBE2G2,
PEX1, ACAD8, PFDN4, CSNK2A2, CHD1, AVL9, KMT5C, VPS26B, NRAV, SNRPD1, MKKS, VTA1, SF3B6, LOC400927, GINS1, CCDC117, DNAJC3, UPB1, SOWAHD, LIG3, CSNK2A3, ATAD2B, NDUFAF2, ACADSB, REEP6,
KANK3, FANK1, VTI1B, NAPB, FBXO7, COA3, RPL23, CIAPIN1, CENPW, TRADD, PCCA, APMAP, ZFYVE16, VPS37B, AIFM3, EIF4E, SLC45A3, HAUS1, ETNK1, ST3GAL5, ZNF224, CNOT6L, RGL4, FPGT-TNNI3K, SPTLC2,
COQ9, MT-TW, RUNDC1, PTDSS1, RUMY1, AMZ2P1, RBX1, RNF13, TNRC6B, LANCL1, DTD2, TRAPPC10, PRR14L, TAF9, DCAF11, TRMT5, NKPD1, MAPK1, YWHAE, SMG6, TRIM68, FCGBP, CDC16, ATP5F1E, RPL34,
ATP5F1A, NARS1, ZDHHC13, SNX3, SEM1, DZANK1, ZNF19, CERT1, RUMY2, RAD51B, ZNF765, FBXO30, LRRC28, NOX1, TM9SF2, RNF19A, RBM20, TANGO2, PHF21A, CCNP, BRSK2, PSPN, TOPORS, TRAPPC6B, TZMP1,
RPS23, C19orf73, CFDP1, POLR1HASP, SRSF4, LOC220729, SEPTIN8, SIRAL1, UBE2D3, ZFP90, NUDT2, FP6628, ARV1, REM2, SNRNP35, ERLIN2, FIRRM, PAIP1, PRKD2, SKIC3, LOC341056, PGM3, MSI2, TRNT1
